chloride channel complex
Homo sapiens, Harmonizome dataset GO Cellular Component Annotations 2023

An ion channel complex through which chloride ions pass. (Gene Ontology, GO_0034707)

Link: http://amigo.geneontology.org/amigo/term/GO:0034707
Set type: cellular component
Association: gene-cellular component associations from curated gene annotations
Measurement: association by literature curation

Genes (7):
- ANO6 (anoctamin 6)
- BEST1 (bestrophin 1)
- BEST2 (bestrophin 2)
- CLCN7 (Cl-/H+ antiporter 7)
- GLRA3 (glycine receptor alpha 3)
- GLRB (glycine receptor beta)
- OSTM1 (osteoclastogenesis associated transmembrane protein 1)
